Organism: Homo sapiens
Source: Enrichr library CM4AI U2OS Protein Localization Assemblies
Set type: subunits of a protein complex or assembly
Resource: https://cm4ai.org/

Genes (14):
- GON7 (GON7 subunit of KEOPS complex)
- MAGED2 (MAGE family member D2)
- NLRP2B (NLR family pyrin domain containing 2B)
- OSGEP (O-sialoglycoprotein endopeptidase)
- POP5 (POP5 ribonuclease P/MRP subunit)
- POP7 (POP7 ribonuclease P/MRP subunit)
- PYDC1 (pyrin domain containing 1)
- RMP24 (ribonuclease MRP subunit p24)
- RNASEH1 (ribonuclease H1)
- RPP14 (ribonuclease P/MRP subunit p14)
- RPP25L (ribonuclease P/MRP subunit p25 like)
- RPP30 (ribonuclease P/MRP subunit p30)
- RPP38 (ribonuclease P/MRP subunit p38)
- RPP40 (ribonuclease P/MRP subunit p40)

Gene list: RNASE MITOCHONDRIAL RNA PROCESSING (MRP) COMPLEX
